Organism: Mus musculus
Source: CellMarker 2.0
Tissue: Skeletal muscle
Condition: normal

Marker genes (1):
- Abcg2 (ATP binding cassette subfamily G member 2 (Junior blood group)): experiment (PMID 22134889)

Cell type: Skeletal muscle stem cell, Skeletal muscle
Cell Ontology: CL:0000355
Papers: Abcg2 expression marks tissue-specific stem cells in multiple organs in a mouse progeny tracking model. Stem cells (Dayton, Ohio) 2011 (PMID 22134889)
